Organism: Homo sapiens
Source: Harmonizome dataset CTD Gene-Disease Associations
Set type: disease
Association: gene-disease associations by manual literature curation
Measurement: association by literature curation

Genes (118):
- DRD2 (dopamine receptor D2)
- PDYN (prodynorphin)
- PPP1R1B (protein phosphatase 1 regulatory inhibitor subunit 1B)
- CP (ceruloplasmin)
- OPRM1 (opioid receptor mu 1)
- HTR2A (5-hydroxytryptamine receptor 2A)
- FOS (Fos proto-oncogene, AP-1 transcription factor subunit)
- PRL (prolactin)
- DRD1 (dopamine receptor D1)
- DRD3 (dopamine receptor D3)
- PENK (proenkephalin)
- CRH (corticotropin releasing hormone)
- EGR1 (early growth response 1)
- TAC1 (tachykinin precursor 1)
- BDNF (brain derived neurotrophic factor)
- KCNH2 (potassium voltage-gated channel subfamily H member 2)
- GAD1 (glutamate decarboxylase 1)
- CYP3A4 (cytochrome P450 family 3 subfamily A member 4)
- TH (tyrosine hydroxylase)
- ABCB1 (ATP binding cassette subfamily B member 1)
- MAPK3 (mitogen-activated protein kinase 3)
- NPY (neuropeptide Y)
- ADCY5 (adenylate cyclase 5)
- JUNB (JunB proto-oncogene, AP-1 transcription factor subunit)
- MAPK1 (mitogen-activated protein kinase 1)
- CAT (catalase)
- FOSB (FosB proto-oncogene, AP-1 transcription factor subunit)
- SLC22A2 (solute carrier family 22 member 2)
- TNF (tumor necrosis factor)
- ARC (activity regulated cytoskeleton associated protein)
- GABRA1 (gamma-aminobutyric acid type A receptor subunit alpha1)
- JUN (Jun proto-oncogene, AP-1 transcription factor subunit)
- CYP2D6 (cytochrome P450 family 2 subfamily D member 6 (gene/pseudogene))
- BAX (BCL2 associated X, apoptosis regulator)
- CREB1 (cAMP responsive element binding protein 1)
- BCL2 (BCL2 apoptosis regulator)
- GFAP (glial fibrillary acidic protein)
- NTS (neurotensin)
- SLC18A2 (solute carrier family 18 member A2)
- GDNF (glial cell derived neurotrophic factor)
- AKT1 (AKT serine/threonine kinase 1)
- IL6 (interleukin 6)
- CASP3 (caspase 3)
- NR3C1 (nuclear receptor subfamily 3 group C member 1)
- GRIN1 (glutamate ionotropic receptor NMDA type subunit 1)
- CDK5 (cyclin dependent kinase 5)
- CAMK2A (calcium/calmodulin dependent protein kinase II alpha)
- CYP2C19 (cytochrome P450 family 2 subfamily C member 19)
- NOS2 (nitric oxide synthase 2)
- NR1I2 (nuclear receptor subfamily 1 group I member 2)
- NUPR1 (nuclear protein 1, transcriptional regulator)
- SOD2 (superoxide dismutase 2)
- DEPP1 (DEPP autophagy regulator 1)
- WIPI1 (WD repeat domain, phosphoinositide interacting 1)
- GNAI2 (G protein subunit alpha i2)
- MAPK8 (mitogen-activated protein kinase 8)
- GDPD3 (glycerophosphodiester phosphodiesterase domain containing 3)
- CYP1A2 (cytochrome P450 family 1 subfamily A member 2)
- HMOX1 (heme oxygenase 1)
- CYP2C9 (cytochrome P450 family 2 subfamily C member 9)
- HTR1A (5-hydroxytryptamine receptor 1A)
- ELK1 (ETS transcription factor ELK1)
- CXCL8 (C-X-C motif chemokine ligand 8)
- GSTP1 (glutathione S-transferase pi 1)
- GABRB2 (gamma-aminobutyric acid type A receptor subunit beta2)
- SLC6A3 (solute carrier family 6 member 3)
- ST13 (ST13 Hsp70 interacting protein)
- DDIT3 (DNA damage inducible transcript 3)
- CYP3A5 (cytochrome P450 family 3 subfamily A member 5)
- CYP2E1 (cytochrome P450 family 2 subfamily E member 1)
- RELA (RELA proto-oncogene, NF-kB subunit)
- FOSL2 (FOS like 2, AP-1 transcription factor subunit)
- INHBE (inhibin subunit beta E)
- HTR2C (5-hydroxytryptamine receptor 2C)
- ATP5F1B (ATP synthase F1 subunit beta)
- ODC1 (ornithine decarboxylase 1)
- DUSP1 (dual specificity phosphatase 1)
- GOT2 (glutamic-oxaloacetic transaminase 2)
- TP53 (tumor protein p53)
- ADORA2A (adenosine A2a receptor)
- NFKB1 (nuclear factor kappa B subunit 1)
- CYP2B6 (cytochrome P450 family 2 subfamily B member 6)
- GRIA2 (glutamate ionotropic receptor AMPA type subunit 2)
- NR1I3 (nuclear receptor subfamily 1 group I member 3)
- GSS (glutathione synthetase)
- KCNA1 (potassium voltage-gated channel subfamily A member 1)
- GRM5 (glutamate metabotropic receptor 5)
- GRIN2B (glutamate ionotropic receptor NMDA type subunit 2B)
- ASAH1 (N-acylsphingosine amidohydrolase 1)
- GNAI1 (G protein subunit alpha i1)
- SOD1 (superoxide dismutase 1)
- NUCLEOLIN (nucleolin multifunctional protein)
- FNDC4 (fibronectin type III domain containing 4)
- RGS8 (regulator of G protein signaling 8)
- PARK7 (Parkinsonism associated deglycase)
- CYP1A1 (cytochrome P450 family 1 subfamily A member 1)
- CCND1 (cyclin D1)
- G6PC1 (glucose-6-phosphatase catalytic subunit 1)
- GRIK2 (glutamate ionotropic receptor kainate type subunit 2)
- GPX1 (glutathione peroxidase 1)
- GSTM2 (glutathione S-transferase mu 2)
- POMC (proopiomelanocortin)
- RGS9 (regulator of G protein signaling 9)
- NGF (nerve growth factor)
- RGS2 (regulator of G protein signaling 2)
- GSK3B (glycogen synthase kinase 3 beta)
- MAOB (monoamine oxidase B)
- CTNNB1 (catenin beta 1)
- TRMT44 (tRNA methyltransferase 44 homolog)
- RGS4 (regulator of G protein signaling 4)
- FABP1 (fatty acid binding protein 1)
- AP1S1 (adaptor related protein complex 1 subunit sigma 1)
- ASNS (asparagine synthetase (glutamine-hydrolyzing))
- GRIA1 (glutamate ionotropic receptor AMPA type subunit 1)
- AADAT (aminoadipate aminotransferase)
- CCND3 (cyclin D3)
- KCNA5 (potassium voltage-gated channel subfamily A member 5)
- NFKBIA (NFKB inhibitor alpha)

Set: Dyskinesias
Link: http://ctdbase.org/detail.go?type=disease&acc=MESH:D020820
